# positive regulation of lung alveolus development

Organism: Homo sapiens
Source: Gene Ontology annotations
Aspect: biological process
Evidence codes: ISS sequence or structural similarity

Any process that activates or increases the frequency, rate or extent of lung alveolus development.

Genes annotated directly (1):
- WFDC2 (WAP four-disulfide core domain 2): involved in, ISS

Identifier: GO:1904655
Synonyms: positive regulation of alveolarization; positive regulation of alveologenesis; up regulation of alveolarization; up regulation of alveologenesis; up regulation of lung alveolus development; up-regulation of alveolarization
Parent terms: is a positive regulation of developmental process; is a positive regulation of multicellular organismal process; is a regulation of lung alveolus development
Regulates: positively regulates lung alveolus development
